Organism: Aspergillus nidulans FGSC A4
Source: Gene Ontology annotations
Aspect: cellular component
Evidence codes: IEA electronic annotation

Genes annotated directly (1):
- ANIA_10501 (TFIIB-type zinc finger domain-containing protein): part of, IEA

Further genes annotated to more specific terms (5):
ANIA_00360, ANIA_01842, ANIA_01391, ANIA_05921, ANIA_06706

GO term: RNA polymerase I transcription regulator complex
A transcription factor complex that acts at a regulatory region of a gene transcribed by RNA polymerase I.
Identifier: GO:0000120
Parent terms: is a transcription regulator complex; is a nuclear protein-containing complex; part of nucleolus
Child terms with annotated genes: RNA polymerase I upstream activating factor complex (3); RNA polymerase I core factor complex (3)
